Organism: Homo sapiens
Source: DisGeNET, all sources
Class: Neoplastic Process

Score 0.3 or more (2):
FLI1 KIT

Score 0.1 to 0.3 (3):
- ERG (ETS transcription factor ERG)
- EWSR1 (EWS RNA binding protein 1)
- CD99 (CD99 molecule (Xg blood group))

Score below 0.1, mostly text-mined (112):
FLII, TP53, ENO2, CHGA, VIM, CCND1, MGMT, B2M, CDKN2A, EGFR, GFAP, MYC, PAX3, ABCB1, SMARCB1, SMS, VHL, KRT20, LIAT1, ABO, NR0B1, ASAH1, ATRX, BCL2, BRCA2,
BRS3, CD6, CD34, CD58, CDH2, CDK2, CDK4, CDK9, CEACAM5, CHGB, CTNNB1, DCC, DMBT1, EEF1B2P2, ERBB2, ETV4, EZH2, F3, FGF2, FLT3, FUS, GAPDH, GCGR, GH1, GIPR,
GLS, GRM1, GRP, NRG1, HMMR, HPR, HRAS, IGF1, IL1B, ITGA2, KRT19, LIF, MDM2, MRC1, ABCC1, MYCN, NEFL, NF1, NGF, NGFR, NTRK1, OPRK1, PAWR, PDGFRA, PIK3CA,
PIK3CB, PIK3CD, PIK3CG, POMC, PTEN, PVT1, RPE65, S100A1, S100B, SNAI2, SSTR2, SS18, STK11, SYP, SYT1, TH, TNF, UCHL1, UVRAG, ZBTB16, TP63, INA, DCLK1, HDAC5, TUBB3,
CKAP4, CHEK2, TBC1D9, B3GAT1, BHLHE22, BCOR, STK33, PHF5A, ADGRF3, DLEU7, PGP, HOTAIR

Disease: Ewings sarcoma-primitive neuroectodermal tumor (PNET)
UMLS: C0684337
